Organism: Mus musculus
Source: Enrichr library MGI Mammalian Phenotype 2017
Set type: genes associated with a phenotype

Genes (15):
- Acadvl (acyl-Coenzyme A dehydrogenase, very long chain)
- Angptl4 (angiopoietin-like 4)
- Anxa1 (annexin A1)
- Arhgap5 (Rho GTPase activating protein 5)
- Azgp1 (alpha-2-glycoprotein 1, zinc)
- Cav1 (caveolin 1, caveolae protein)
- Crhr2 (corticotropin releasing hormone receptor 2)
- Esrra (estrogen related receptor, alpha)
- Ffar3 (free fatty acid receptor 3)
- Foxo1 (forkhead box O1)
- Khdrbs1 (KH domain containing, RNA binding, signal transduction associated 1)
- Plin2 (perilipin 2)
- Ptgs2 (prostaglandin-endoperoxide synthase 2)
- Tlr5 (toll-like receptor 5)
- Tsc22d3 (TSC22 domain family, member 3)

Set: MP:0005666 abnormal adipose tissue physiology
